Organism: Homo sapiens
Source: TFLink, small-scale evidence

Targets (15):
- HLA-DMA (major histocompatibility complex, class II, DM alpha): chromatin immunoprecipitation assay, inferred by curator [GTRD, KEGG_via_DoRothEA, TRRUST]; PMID 27924024, 29087512, 11258423, 27899662
- HLA-DMB (major histocompatibility complex, class II, DM beta): chromatin immunoprecipitation assay, inferred by curator [GTRD, KEGG_via_DoRothEA, TRRUST]; PMID 27924024, 29087512, 11258423, 27899662
- HLA-DOA (major histocompatibility complex, class II, DO alpha): chromatin immunoprecipitation assay, inferred by curator [GTRD, KEGG_via_DoRothEA, TRRUST]; PMID 27924024, 29087512, 11258423, 27899662
- HLA-DOB (major histocompatibility complex, class II, DO beta): chromatin immunoprecipitation assay, inferred by curator [GTRD, KEGG_via_DoRothEA, TRRUST]; PMID 27899662, 27924024, 12938212, 11258423, 29087512
- HLA-DPA1 (major histocompatibility complex, class II, DP alpha 1): chromatin immunoprecipitation assay, inferred by curator [GTRD, KEGG_via_DoRothEA, TRRUST]; PMID 27924024, 29087512, 11258423, 27899662
- HLA-DPB1 (major histocompatibility complex, class II, DP beta 1): chromatin immunoprecipitation assay, inferred by curator [GTRD, KEGG_via_DoRothEA, TRRUST]; PMID 27924024, 29087512, 11258423, 27899662
- HLA-DQA1 (major histocompatibility complex, class II, DQ alpha 1): inferred by curator [KEGG_via_DoRothEA, TRRUST]; PMID 29087512, 11258423, 27899662
- HLA-DQA2 (major histocompatibility complex, class II, DQ alpha 2): inferred by curator [KEGG_via_DoRothEA, TRRUST]; PMID 29087512, 11258423, 27899662
- HLA-DQB1 (major histocompatibility complex, class II, DQ beta 1): inferred by curator [KEGG_via_DoRothEA, TRRUST]; PMID 29087512, 11258423, 27899662
- HLA-DQB2 (major histocompatibility complex, class II, DQ beta 2): inferred by curator [TRRUST]; PMID 29087512, 11258423
- HLA-DRA (major histocompatibility complex, class II, DR alpha): chromatin immunoprecipitation assay, inferred by curator [GTRD, KEGG_via_DoRothEA, TRRUST]; PMID 27924024, 29087512, 11258423, 27899662
- HLA-DRB1 (major histocompatibility complex, class II, DR beta 1): chromatin immunoprecipitation assay, inferred by curator [GTRD, KEGG_via_DoRothEA, TRRUST]; PMID 27924024, 29087512, 11258423, 27899662
- HLA-DRB3 (major histocompatibility complex, class II, DR beta 3): inferred by curator [KEGG_via_DoRothEA, TRRUST]; PMID 29087512, 11258423, 27899662
- HLA-DRB4 (major histocompatibility complex, class II, DR beta 4): inferred by curator [KEGG_via_DoRothEA, TRRUST]; PMID 29087512, 11258423, 27899662
- HLA-DRB5 (major histocompatibility complex, class II, DR beta 5): chromatin immunoprecipitation assay, inferred by curator [GTRD, KEGG_via_DoRothEA, TRRUST]; PMID 27924024, 29087512, 11258423, 27899662

Transcription factor: RFXANK (regulatory factor X associated ankyrin containing protein)
